Compound: TG100-115
Species: Homo sapiens
Database: DGIdb

Targets (4):
- PIK3CD (phosphatidylinositol-4,5-bisphosphate 3-kinase catalytic subunit delta): inhibitor; ChEMBL
- MTOR (mechanistic target of rapamycin kinase): DTC
- PIK3CG (phosphatidylinositol-4,5-bisphosphate 3-kinase catalytic subunit gamma): inhibitor; ChEMBL, TTD
- RPS6KB1 (ribosomal protein S6 kinase B1): DTC
